GO term: NAD+-protein-aspartate ADP-ribosyltransferase activity
Species: Gallus gallus
Database: Gene Ontology annotations
Description: Catalysis of the reaction: L-aspartyl-[protein] + NAD+ = 4-O-(ADP-D-ribosyl)-L-aspartyl-[protein] + nicotinamide.
Identifier: GO:0140806
Parent terms: is a NAD+-protein mono-ADP-ribosyltransferase activity
Aspect: molecular function
Evidence codes: IBA biological aspect of ancestor; IEA electronic annotation; ISS sequence or structural similarity

Genes annotated directly (4):
- PARP1 (poly(ADP-ribose) polymerase 1): enables, IBA; IEA; ISS
- PARP16 (poly(ADP-ribose) polymerase family member 16): enables, IEA
- PARP3 (poly(ADP-ribose) polymerase family member 3): enables, IEA; ISS
- PARP6 (poly(ADP-ribose) polymerase family member 6): enables, IEA
